Organism: Mus musculus
Source: Alliance of Genome Resources disease annotations
Evidence codes: IEA electronic annotation

Associated genes (1):
- Ap4e1 (adaptor-related protein complex AP-4, epsilon 1): implicated via orthology, IEA based on AP4E1 (Hsa)

Disease: stuttering
An articulation disorder characterized by involuntary sound repetition and disruption or blocking of speech.
Identifier: DOID:0060243
Synonyms: acquired stuttering; adult stuttering; childhood stuttering; developmental stuttering; familial persistent stuttering; stammering
Parent terms: is a articulation disorder
